# protein serine/threonine phosphatase activity

Organism: Canis lupus familiaris
Source: Gene Ontology annotations
Aspect: molecular function
Evidence codes: IBA biological aspect of ancestor; IEA electronic annotation; ISS sequence or structural similarity

Catalysis of the reaction: protein serine phosphate + H2O = protein serine + phosphate, and protein threonine phosphate + H2O = protein threonine + phosphate.

Genes annotated directly (3):
- PPP1CA (protein phosphatase 1 catalytic subunit alpha): enables, IEA; ISS; IBA
- PPP1CC (protein phosphatase 1 catalytic subunit gamma): enables, IEA; IBA; ISS
- PTEN (phosphatase and tensin homolog): enables, IEA; ISS

Genes annotated directly: enables, IEA (55):
- A0A8I3NJH8
- A0A8I3PB68
- A0A8I3PBV0
- A0A8I3PWM5
- CDC14B (cell division cycle 14B)
- CDKN3 (cyclin dependent kinase inhibitor 3)
- CTDP1 (CTD phosphatase subunit 1)
- CTDSP1 (CTD small phosphatase 1)
- CTDSP2 (CTD small phosphatase 2)
- CTDSPL2 (CTD small phosphatase like 2)
- DUSP1 (dual specificity phosphatase 1)
- DUSP10 (dual specificity phosphatase 10)
- DUSP12 (dual specificity phosphatase 12)
- DUSP13B (dual specificity phosphatase 13B)
- DUSP14 (dual specificity phosphatase 14)
- DUSP15 (dual specificity phosphatase 15)
- DUSP18 (dual specificity phosphatase 18)
- DUSP19 (dual specificity phosphatase 19)
- DUSP2 (dual specificity phosphatase 2)
- DUSP21 (dual specificity phosphatase 21)
- DUSP22 (dual specificity phosphatase 22)
- DUSP23 (dual specificity phosphatase 23)
- DUSP26 (dual specificity phosphatase 26)
- DUSP29 (dual specificity phosphatase 29)
- DUSP3 (dual specificity phosphatase 3)
- DUSP4 (dual specificity phosphatase 4)
- DUSP5 (dual specificity phosphatase 5)
- DUSP6 (dual specificity phosphatase 6)
- DUSP8 (dual specificity phosphatase 8)
- DUSP9 (dual specificity phosphatase 9)
- EPM2A (EPM2A glucan phosphatase, laforin)
- LCK (LCK proto-oncogene, Src family tyrosine kinase)
- MTMR3 (myotubularin related protein 3)
- MTMR4 (myotubularin related protein 4)
- PDP1 (pyruvate dehydrogenase phosphatase catalytic subunit 1)
- PDP2 (pyruvate dehydrogenase phosphatase catalytic subunit 2)
- PDXP (pyridoxal phosphatase)
- PGAM5 (PGAM family member 5, mitochondrial serine/threonine protein phosphatase)
- PHLPP1 (PH domain and leucine rich repeat protein phosphatase 1)
- PPM1A (protein phosphatase, Mg2+/Mn2+ dependent 1A)
- PPM1B (protein phosphatase, Mg2+/Mn2+ dependent 1B)
- PPM1F (protein phosphatase, Mg2+/Mn2+ dependent 1F)
- PPM1H (protein phosphatase, Mg2+/Mn2+ dependent 1H)
- PPP1CB (protein phosphatase 1 catalytic subunit beta)
- PPP3CA (protein phosphatase 3 catalytic subunit alpha)
- PPP3CB (protein phosphatase 3 catalytic subunit beta)
- PPP3CC (protein phosphatase 3 catalytic subunit gamma)
- PPP5C (protein phosphatase 5 catalytic subunit)
- PTPMT1 (protein tyrosine phosphatase mitochondrial 1)
- RPAP2 (RNA polymerase II associated protein 2)
- SSH1 (slingshot protein phosphatase 1)
- SSH2 (slingshot protein phosphatase 2)
- SSH3 (slingshot protein phosphatase 3)
- SSU72 (SSU72 homolog, RNA polymerase II CTD phosphatase)
- TIMM50 (translocase of inner mitochondrial membrane 50)

Genes annotated directly: enables, IEA; IBA (22):
A0A8I3PZN5 CDC14A CTDNEP1 ILKAP PP2D1 PPEF1 PPEF2 PPM1D PPM1E PPM1G PPM1J PPM1K PPM1L PPM1M PPM1N PPP2CA PPP2CB PPP4C PPP6C PPTC7 TAB1 UBLCP1

Further genes annotated to more specific terms (2):
RPRD1A, RPRD1B

Identifier: GO:0004722
Synonyms: serine/threonine specific protein phosphatase activity
Parent terms: is a phosphoprotein phosphatase activity
Child terms with annotated genes: calcium-dependent protein serine/threonine phosphatase activity (3); [pyruvate dehydrogenase (acetyl-transferring)]-phosphatase activity (5); RNA polymerase II CTD heptapeptide repeat phosphatase activity (13); myosin phosphatase activity (1)
